# PC(18:1(11Z)/16:0)

Organism: Homo sapiens
Source: Harmonizome dataset HMDB Metabolites of Enzymes
Set type: metabolite
Association: protein-metabolite associations by manual literature curation
Measurement: association by literature curation

Genes (77):
ABCB4, APOA5, ARFGAP1, ATP10A, ATP10B, ATP10D, ATP11A, ATP11B, ATP11C, ATP8A1, ATP8A2, ATP8B1, ATP8B2, ATP8B3, ATP8B4, ATP9A, BDH1, CEPT1, CHKA, CHPT1, CLC, LCAT, LPCAT1, LPCAT2, LPCAT3,
LRAT, LYPLA1, LYPLA2, MOGAT2, PCTP, PCYT1A, PCYT1B, PEBP1, PEBP4, PEMT, PITPNA, PITPNB, PITPNM1, PITPNM2, PITPNM3, PLA2G10, PLA2G12A, PLA2G12B, PLA2G15, PLA2G1B, PLA2G2A, PLA2G2C, PLA2G2D, PLA2G2E, PLA2G2F,
PLA2G3, PLA2G4A, PLA2G4B, PLA2G4C, PLA2G4D, PLA2G4E, PLA2G4F, PLA2G5, PLA2G6, PLB1, PLCD3, PLD1, PLD2, PLD3, PLD4, PLD6, PLSCR1, PLSCR2, PLSCR3, PLSCR4, PLSCR5, PLTP, PNPLA6, PTDSS1, SCGB1A1,
SGMS1, SGMS2

Link: http://www.hmdb.ca/metabolites/HMDB08067
